GO term: CDP-diacylglycerol-serine O-phosphatidyltransferase activity
Species: Candida tropicalis MYA-3404
Database: Gene Ontology annotations
Description: Catalysis of the reaction: CDP-diacylglycerol + L-serine = CMP + O-sn-phosphatidyl-L-serine.
Identifier: GO:0003882
Parent terms: is a CDP-alcohol phosphatidyltransferase activity
Aspect: molecular function
Evidence codes: IEA electronic annotation

Genes annotated directly (1):
- CHO1 (CDP-diacylglycerol-serine O-phosphatidyltransferase): enables, IEA
